Organism: Homo sapiens
Source: Gene Ontology annotations
Aspect: molecular function
Evidence codes: IDA direct assay; IEA electronic annotation; IPI physical interaction; ISS sequence or structural similarity

Genes annotated directly (4):
- AGO2 (argonaute RISC catalytic component 2): enables, IDA PMID:17524464; IPI with m7G(5')pppRm-RNA (mRNA containing an 2'-O-methylpurine cap) PMID:23409027; IEA
- EIF3D (eukaryotic translation initiation factor 3 subunit D): enables, IDA PMID:27462815; IEA
- EIF4E (eukaryotic translation initiation factor 4E): enables, IDA PMID:16271312; ISS; IEA
- EIF4E2 (eukaryotic translation initiation factor 4E family member 2): enables, IDA PMID:17368478

GO term: mRNA cap binding
Binding to a 7-methylguanosine (m7G) group or derivative located at the 5' end of an mRNA molecule.
Identifier: GO:0098808
Parent terms: is a RNA cap binding; is a mRNA binding
